Organism: Mus musculus
Source: Mouse Genome Informatics, Mammalian Phenotype annotations of single-gene genotypes

Genes whose perturbation gives this phenotype (16):
- m2Hefl: m2Hefl/m2Hefl PMID:17767948
- Xrcc5 (X-ray repair complementing 5): Xrcc5<tm1Dbr>/Xrcc5<tm1Dbr> PMID:8756720
- Dclre1c (DNA cross-link repair 1C): Dclre1c<m1Brck>/Dclre1c<m1Brck> PMID:24069355
- Ikzf1 (IKAROS family zinc finger 1): Ikzf1<plstc>/Ikzf1<plstc> PMID:12871645
- Col7a1 (collagen, type VII, alpha 1): Col7a1<em#Jtol>/Col7a1<em#Jtol> PMID:28892093
- Tcf12 (transcription factor 12): Tcf12<tm2Zhu>/Tcf12<tm2Zhu> PMID:10958665
- Tcra (T cell receptor alpha chain): Tcra<tm1Mom>/Tcra<tm1Mom> PMID:15004164
- Itpkb (inositol 1,4,5-trisphosphate 3-kinase B): Itpkb<tm1Ssch>/Itpkb<tm1Ssch> PMID:14517551
- Foxn1 (forkhead box N1): Foxn1<nu-StL>/Foxn1<nu-StL> PMID:10878619; Foxn1<nu-Y>/Foxn1<nu-Y>; Foxn1<tm1Tbo>/Foxn1<tm1Tbo> PMID:8629026; 1 more
- Cd3e (CD3 antigen, epsilon polypeptide): Cd3e<tm1Mal>/Cd3e<tm1Mal> PMID:18209052; Cd3e<m1Btlr>/Cd3e<m1Btlr>; Cd3e<tm1Cpt>/Cd3e<tm1Cpt> PMID:9885898
- Rag1 (recombination activating 1): Rag1<coln>/Rag1<coln>; Rag1<em3Mvw>/Rag1<em3Mvw> PMID:36037073; Rag1<em2Mvw>/Rag1<em2Mvw> PMID:36037073
- Bcl11b (B cell leukemia/lymphoma 11B): Bcl11b<tm1.2Leid>/Bcl11b<tm1.2Leid> PMID:19092943
- Ptprc (protein tyrosine phosphatase receptor type C): Ptprc<m1Btlr>/Ptprc<m1Btlr>
- Lat: Lat<tm1Les>/Lat<tm1.2Wz> PMID:19380807
- Prkdc (protein kinase, DNA activated, catalytic polypeptide): Prkdc<berty>/Prkdc<berty>
- Zap70 (zeta-chain (TCR) associated protein kinase): Zap70<mrtle>/Zap70<mrtle>

Phenotype: absent T cells
absence of the lymphocytes that are responsible for cell-mediated immunity and immune system regulation
Identifier: MP:0008070
Parent terms: is a decreased T cell number
